DNA polymerase activity (GO:0034061)
Saccharomyces cerevisiae, YeastEnrichr library GO Molecular Function 2018

Set type: genes annotated to a Gene Ontology molecular function

Genes (60):
- YOR142W-B (gag-pol fusion protein)
- MIP1 (DNA-directed DNA polymerase gamma MIP1)
- YGR109W-B (gag-pol fusion protein)
- YNL054W-B (gag-pol fusion protein)
- YDR098C-B (gag-pol fusion protein)
- YDR210W-B (gag-pol fusion protein)
- YPR158C-D (gag-pol fusion protein)
- YDR210C-D (gag-pol fusion protein)
- YDR261W-B (gag-pol fusion protein)
- YOR343W-B (gag-pol fusion protein)
- YPL257W-B (gag-pol fusion protein)
- POL32 (DNA polymerase delta subunit POL32)
- YFL002W-A (gag-pol fusion protein)
- YBL005W-B (gag-pol fusion protein)
- YGR027W-B (gag-pol fusion protein)
- YHL009W-B (gag-pol fusion protein)
- POL31 (DNA-directed DNA polymerase delta subunit POL31)
- AI2 (intron-encoded reverse transcriptase aI2)
- REV3 (DNA-directed DNA polymerase)
- YDR365W-B (gag-pol fusion protein)
- YJR029W (gag-pol fusion protein)
- YAR009C (truncated gag-pol fusion protein)
- YOR192C-B (gag-pol fusion protein)
- YGR161C-D (gag-pol fusion protein)
- POL3 (DNA-directed DNA polymerase delta POL3)
- YLR157C-B (gag-pol fusion protein)
- POL2 (DNA polymerase epsilon catalytic subunit)
- YDR316W-B (gag-pol fusion protein)
- REV1 (deoxycytidyl transferase)
- YNL284C-B (gag-pol fusion protein)
- POL4 (DNA-directed DNA polymerase IV)
- YER138C (gag-pol fusion protein)
- YML045W (gag-pol fusion protein)
- YJR027W (gag-pol fusion protein)
- DPB2 (DNA polymerase epsilon noncatalytic subunit)
- YIL082W-A (gag-pol fusion protein)
- AI1 (intron-encoded reverse transcriptase aI1)
- YBL100W-B (gag-pol fusion protein)
- REV7 (Rev7p)
- YML039W (gag-pol fusion protein)
- POL5 (DNA-directed DNA polymerase)
- YCL019W (gag-pol fusion protein)
- YPR158W-B (gag-pol fusion protein)
- YBR012W-B (gag-pol fusion protein)
- POL1 (DNA-directed DNA polymerase alpha catalytic subunit POL1)
- YDR261C-D (gag-pol fusion protein)
- YDR034C-D (gag-pol fusion protein)
- YLR410W-B (gag-pol fusion protein)
- YPR137C-B (gag-pol fusion protein)
- RAD30 (DNA-directed DNA polymerase eta)
- YOL103W-B (gag-pol fusion protein)
- YER160C (gag-pol fusion protein)
- YGR161W-B (gag-pol fusion protein)
- YJL113W (gag-pol fusion protein)
- YMR045C (gag-pol fusion protein)
- YLR227W-B (gag-pol fusion protein)
- POL12 (DNA-directed DNA polymerase alpha subunit POL12)
- YGR038C-B (gag-pol fusion protein)
- YMR050C (gag-pol fusion protein)
- YHR214C-B (gag-pol fusion protein)
